Gene set: GOMF_GLUTAMATE_GATED_CALCIUM_ION_CHANNEL_ACTIVITY
Species: Mus musculus
Database: MSigDB 2026.2.Mm, GO molecular function
Description: glutamate-gated calcium ion channel activity
Exact source: GO:0022849

Members (10):
Gria1, Gria2, Gria3, Grik1, Grik2, Grik3, Grin1, Grin2a, Grin2b, Grin2d
